Organism: Gallus gallus
Source: Gene Ontology annotations
Aspect: biological process
Evidence codes: IBA biological aspect of ancestor; IEA electronic annotation; ISS sequence or structural similarity

Genes annotated directly (5):
- LOC107050879 (kinesin heavy chain): involved in, IEA
- RAB3A (RAB3A, member RAS oncogene family): involved in, IEA
- SPG11 (vesicle trafficking associated, spatacsin): involved in, IBA; IEA
- TMEM230 (transmembrane protein 230): involved in, ISS; IBA; IEA
- TOR1A (torsin family 1 member A): involved in, IEA

Genes annotated directly: involved in, IBA (4):
KIF5B, HTT, PDZD11, LIN7C

Further genes annotated to more specific terms (14):
- AP3M2 (adaptor related protein complex 3 mu 2 subunit)
- BLOC1S5 (biogenesis of lysosomal organelles complex 1 subunit 5)
- DNM3 (dynamin 3)
- A0A8V0ZNI0
- AP3D1 (adaptor related protein complex 3 delta 1 subunit)
- DTNBP1 (dystrobrevin binding protein 1)
- AP3B2 (adaptor related protein complex 3 beta 2 subunit)
- AP3S1 (adaptor related protein complex 3 sigma 1 subunit)
- BLOC1S2 (biogenesis of lysosomal organelles complex 1 subunit 2)
- MX1 (MX dynamin like GTPase 1)
- BLOC1S1 (biogenesis of lysosomal organelles complex 1 subunit 1)
- AP3M1 (adaptor related protein complex 3 mu 1 subunit)
- DNM1 (dynamin 1)
- BLOC1S6 (biogenesis of lysosomal organelles complex 1 subunit 6)

GO term: synaptic vesicle transport
The directed movement of synaptic vesicles.
Identifier: GO:0048489
Parent terms: is a transport; is a cellular process; is a establishment of vesicle localization; is a synaptic vesicle localization
Child terms with annotated genes: synaptic vesicle budding (5); synaptic vesicle cytoskeletal transport (10)
